Pili Torti, Developmental Delay, Neurological Abnormalities
Rattus norvegicus, Rat Genome Database disease ontology annotations

Identifier: DOID:9001704
Synonyms: abnormal hair, joint laxity, and developmental delay; HEPHL1-RELATED CONDITION; pili torti and developmental delay; PILI TORTI-DEVELOPMENTAL DELAY-NEUROLOGICAL ABNORMALITIES SYNDROME
Parent terms: is a Pili Torti; is a Growth Disorders
Evidence codes: ISO sequence orthology

Genes annotated directly (1):
- Hephl1 (hephaestin-like 1): ISO from OMIM; ISO from ClinVar PMID:25741868
